# Necroptosis

Organism: Gallus gallus
Source: miEAA, KEGG mature

microRNAs (2):
gga-miR-16-5p, gga-miR-2131-5p
